Disease: autoimmune thyroiditis
Species: Caenorhabditis elegans
Database: Alliance of Genome Resources disease annotations
Description: An autoimmune disease of endocrine system that involves inflammation located in thyroid gland caused by the immune system reacting against its own tissues.
Identifier: DOID:7188
Synonyms: lymphocytic thyroiditis; lymphomatous thyroiditis
Parent terms: is a autoimmune disease of endocrine system; is a thyroiditis
Evidence codes: IEA electronic annotation

Associated genes (9):
- fshr-1 (G-protein coupled receptors family 1 profile domain-containing protein): implicated via orthology, IEA based on TSHR (Hsa)
- ctl-2 (Peroxisomal catalase 1): marker via orthology, IEA based on CAT (Hsa)
- elt-1 (GATA-type domain-containing protein;Transcription factor elt-1): marker via orthology, IEA based on Gata3 (Rno)
- hsp-60 (Chaperonin homolog Hsp-60, mitochondrial;Heat shock protein 60): marker via orthology, IEA based on HSPD1 (Hsa)
- pbs-1 (Proteasome subunit beta): implicated via orthology, IEA based on PSMB9 (Hsa)
- ptpn-22 (Protein-tyrosine-phosphatase): implicated via orthology, IEA based on PTPN22 (Hsa)
- ctl-3 (Catalase): marker via orthology, IEA based on CAT (Hsa)
- ctl-1 (Catalase-2): marker via orthology, IEA based on CAT (Hsa)
- lrp-1 (Low-density lipoprotein receptor-related protein): implicated via orthology, IEA based on LRP2 (Hsa)
